# positive regulation of CD8-positive, alpha-beta T cell proliferation

Organism: Rattus norvegicus
Source: Gene Ontology annotations
Aspect: biological process
Evidence codes: ISO sequence orthology

Any process that activates or increases the frequency, rate or extent of CD8-positive, alpha-beta T cell proliferation.

Genes annotated directly: involved in, ISO (4):
- Ptpn22 (protein tyrosine phosphatase, non-receptor type 22)
- RT1-A2 (RT1 class Ia, locus A2)
- Xcl1 (X-C motif chemokine ligand 1)
- RT1-CE16 (RT1 class I, locus CE16)

Identifier: GO:2000566
Parent terms: is a positive regulation of alpha-beta T cell proliferation; is a regulation of CD8-positive, alpha-beta T cell proliferation; is a positive regulation of CD8-positive, alpha-beta T cell activation
Regulates: positively regulates CD8-positive, alpha-beta T cell proliferation
